CELA3A
Homo sapiens, Enrichr library BioPlex 2017

Set type: proteins that physically interact with the named protein or belong to its complex
Resource: http://bioplex.hms.harvard.edu/

Genes (11):
CNTNAP3, FBXO7, HELZ, PCSK5, POTEF, PPIP5K2, PPP2R5D, TMEM132A, TROAP, TUBA4A, TUBB8
